# Central posterior corneal opacity

Organism: Homo sapiens
Source: Human Phenotype Ontology gene annotations

Reduced transparency of the central posterior portion of the corneal stroma.

Genes with this phenotype in their diseases (1):
- TGFBI (transforming growth factor beta induced): Lattice corneal dystrophy type I (ORPHA:98964, occasional)

Identifier: HP:0008511
Parent terms: is a Central opacification of the cornea
